Relations of Homo sapiens KCNIP4 in curated interaction databases, through Pathway Commons

KCNIP4 interacts with ANKRD13A (BioGRID) [PMID 33961781]; APP (BioGRID) [PMID 21832049]; ASPH (IntAct/BioGRID) [PMID 32296183]; COL1A2 (IntAct/BioGRID) [PMID 26871637, 32296183]; ECE2 (IntAct/BioGRID) [PMID 28514442, 33961781]; EEF1AKMT4 (BioGRID) [PMID 28514442, 33961781]; EEF1AKMT4-ECE2 (BioGRID) [PMID 28514442, 33961781]; FAM120B (IntAct) [PMID 17353931]; GOLGA7 (IntAct/BioGRID) [PMID 32296183]; HLA-DRA (IntAct/BioGRID) [PMID 28514442]; IL17A (IntAct/BioGRID) [PMID 32296183]; KCND2 (HPRD) [PMID 11847232]; KCNIP1 (IntAct/BioGRID) [PMID 26186194, 28514442, 33961781]; KCNIP2 (IntAct/BioGRID) [PMID 17353931, 26186194, 28514442, 33961781]; KLK4 (IntAct/BioGRID) [PMID 28514442, 33961781]; LACRT (IntAct/BioGRID) [PMID 26186194, 28514442, 33961781]; LITAF (IntAct/BioGRID) [PMID 32296183]; MEOX2 (BioGRID) [PMID 32296183]; MTX1 (IntAct/BioGRID) [PMID 26186194, 28514442, 33961781]; PRR4 (IntAct/BioGRID) [PMID 26186194, 28514442]; PSEN1 (BioGRID) [PMID 11847232]; PSEN2 (BioGRID/HPRD) [PMID 11847232]; REEP2 (BioGRID) [PMID 33961781]; SCGB1D1 (IntAct/BioGRID) [PMID 26186194, 28514442, 33961781]; TFPI (IntAct/BioGRID) [PMID 28514442, 33961781].
KCNIP4 interacts with TRH (IntAct/BioGRID) [PMID 32296183]; ZG16B (BioGRID) [PMID 26186194].
KCNIP4 is in a complex with KCND3 (CORUM) [PMID 26039167].